Organism: Danio rerio
Source: Gene Ontology annotations
Aspect: biological process
Evidence codes: IEA electronic annotation; IMP mutant phenotype

Genes annotated directly (2):
- rbm15 (RNA binding motif protein 15): involved in, IEA
- runx1 (RUNX family transcription factor 1): acts upstream of or within, IMP PMID:22493295

Shown not to apply (1):
- gata2a (GATA binding protein 2a): acts upstream of or within, IMP PMID:15621534

Further genes annotated to more specific terms (28):
- epoa (erythropoietin a)
- myb (MYB proto-oncogene, transcription factor)
- klf1 (KLF transcription factor 1)
- med12 (mediator complex subunit 12)
- cdk9 (cyclin dependent kinase 9)
- qkia (QKI, KH domain containing, RNA binding a)
- fbxw7 (F-box and WD repeat domain containing 7)
- nelfa (negative elongation factor complex member A)
- ptpn6 (protein tyrosine phosphatase non-receptor type 6)
- stat5a (signal transducer and activator of transcription 5a)
- spi1b (Spi-1 proto-oncogene b)
- csf3a (colony stimulating factor 3 (granulocyte) a)
- bcl6aa (BCL6 transcription repressor aa)
- ddx46 (DEAD-box helicase 46)
- mturn (maturin, neural progenitor differentiation regulator homolog (Xenopus))
- irf4a (interferon regulatory factor 4a)
- gpr137ba (G protein-coupled receptor 137Ba)
- spi1a (Spi-1 proto-oncogene a)
- smyd5 (SMYD family member 5)
- nfe2 (nuclear factor, erythroid 2)
- asxl1 (ASXL transcriptional regulator 1)
- p4htmb (prolyl 4-hydroxylase, transmembrane b)
- qki2 (QKI, KH domain containing, RNA binding 2)
- tmem64 (transmembrane protein 64)
- tmem178a (transmembrane protein 178a)
- pithd1 (PITH (C-terminal proteasome-interacting domain of thioredoxin-like) domain containing 1)
- cebp1 (CCAAT/enhancer binding protein (C/EBP) 1)
- irf2bp2b (interferon regulatory factor 2 binding protein 2b)

GO term: regulation of myeloid cell differentiation
Any process that modulates the frequency, rate or extent of myeloid cell differentiation.
Identifier: GO:0045637
Parent terms: is a regulation of hemopoiesis
Regulates: regulates myeloid cell differentiation
Child terms with annotated genes: regulation of myeloid leukocyte differentiation (18); negative regulation of myeloid cell differentiation (9); positive regulation of myeloid cell differentiation (7); regulation of erythrocyte differentiation (6); regulation of megakaryocyte differentiation (2)
